GO term: glycine import across plasma membrane
Species: Canis lupus familiaris
Database: Gene Ontology annotations
Description: The directed movement of glycine from outside of a cell, across the plasma membrane and into the cytosol.
Identifier: GO:1903804
Synonyms: glycine import into cell
Parent terms: is a glycine transport; is a amino acid import across plasma membrane; is a carboxylic acid transmembrane transport
Aspect: biological process
Evidence codes: IBA biological aspect of ancestor; IEA electronic annotation

Genes annotated directly (4):
- SLC6A14 (solute carrier family 6 member 14): involved in, IBA
- SLC6A5 (solute carrier family 6 member 5): involved in, IBA; IEA
- SLC6A20 (solute carrier family 6 member 20): involved in, IBA; IEA
- SLC6A7 (solute carrier family 6 member 7): involved in, IBA
